dopaminergic PAM neuron 2
Drosophila melanogaster, Alliance of Genome Resources curated wild-type expression

Dopaminergic neuron of the PAM cluster whose axon projects to the anterior layer of the beta' lobe slice 2 (Aso et al., 2014). Its dendrites mainly arborize in the superior medial protocerebrum, with some terminals in the crepine (Aso et al., 2014). There are around 8 neurons of this type in each hemisphere (Aso et al., 2014; Li et al., 2020; Otto et al., 2020). These neurons play an important role in retrieval of alcohol-associated memory (Scaplen et al., 2020).

Identifier: FBbt:00111016
Synonyms: beta'2a DAN; PAM-02; PAM-beta'2a; PAM02
Parent terms: is a adult dopaminergic PAM neuron

Genes expressed here (1):
- Oamb (Octopamine receptor in mushroom bodies): (adult stage, in situ reporter) PMID:25262493; (adult stage, in situ reporter) PMID:25728694; 1 more
